Nicotiana glutinosa: curated Gene Ontology annotations
Source: UniProt-GOA
Evidence codes: EXP inferred from experiment; IDA direct assay; IPI physical interaction

identical protein binding (molecular function, GO:0042802)
- ODC (Ornithine decarboxylase, chloroplastic): enables, IDA PMID:11736657

lysine decarboxylase activity (molecular function, GO:0008923)
- ODC: enables, IDA PMID:11736657

ornithine decarboxylase activity (molecular function, GO:0004586)
- ODC: enables, IDA PMID:11736657

pattern recognition receptor activity (molecular function, GO:0038187)
- Ve1 (Leucine-rich repeat-containing N-terminal plant-type domain-containing protein): enables, EXP PMID:26946045

protein binding (molecular function, GO:0005515)
- N (TMV resistance protein N): enables, IPI with UniProtKB:B2C7Y6 (occurs in nucleus; occurs in chloroplast; occurs in cytoplasm) PMID:18267075

protein homodimerization activity (molecular function, GO:0042803)
- ODC: enables, IDA PMID:11736657

putrescine biosynthetic process (biological process, GO:0009446)
- ODC: involved in, IDA PMID:11736657
